Transcription factor: MLXIPL (MLX interacting protein like)
Species: Homo sapiens
Database: ChEA3 tissue library, upper GI
Content: genes co-expressed with the factor in samples of this tissue

Co-expressed genes (300):
CNGA3, NRIP3, ZNF90P1, NOL8, IGSF1, HNRNPA1P41, RP11-757C15.4, FFAR3, PGGT1B, POLR3K, ABCG5, MVB12A, CPN1, TP53I13, TMEM213, SOST, AL365181.1, CPT2, MSX2, RPL35AP3, RPL23AP65, TTC31, ENPP7P10, ATAD2B, RP11-613F7.1,
RP11-112N19.2, RPL32P34, RP11-134K1.2, DND1P1, ZNF665, TERF1P4, KRT8P51, ANKRD34B, CLMN, MAST1, SSTR1, CNNM3, RAD9B, ZKSCAN8, ATF2, FRMD8P1, IL17B, VTN, SLC33A2, AC111200.2, HYPK, CMB9-22P13.1, TBCCD1, CYP27C1, CASP14,
QPCT, HSPA1A, CELP, BRCA2, RP11-390M11.1, EFNB3, ZNF559-ZNF177, SNX7, CFC1, PMS2P3, GRIK5, RPUSD2, C2CD4B, MIR9-1HG, RP11-428G5.7, PRX, FOS, LRRC3, HSCB, FTH1P3, SDR39U1, RPS15AP6, SNX17, PTMAP8, PDLIM4,
PHF20, TRAF3IP2, LLNLF-173C4.2, COL24A1, CDC25C, ILDR2, RSPH10B2, ZNF282, GAS1, CTD-2369P2.12, CTD-2192J16.15, SNIP1, TIMCC, CD6, METTL6, RP11-438J1.1, KCNH2, NT5C, ZNF618, PPP1R9A, RP11-555K12.2, DAXX, VIL1, ZNF449, ESD,
RP3-423B22.5, GHRL, RPS3AP6, HOXA5, FGFR4, ACOX3, NPIPB15, FAN1, TMEM86B, INSL3, MZT1, PEBP4, GDF6, RP11-261C10.7, ABHD1, AC013399.3, CCDC154, RP11-558O12.1, GFPT1, RP11-226L15.1, WDR97, PLEKHA8P1, PMCHL2, RP1-47A17.1, ASB16,
CDK5R2, CTC-429P9.4, ISY1, MTRF1LP1, HELQ, AC087650.1, NCMAP, PSD, SYCE1, RPL37AP1, BRF2, FADS6, CTB-50L17.14, TMPRSS6, TUBBP9, HEPACAM2, GIPR, PCDHA1, CLEC4GP1, CHCHD2P3, HMGN1P10, PRR5-ARHGAP8, ASB1, SEPTIN5, HNRNPMP1,
UQCRFS1P1, FBXO5, RP11-161H23.8, IER5, OR2A9P, PON2, GLYCTK, PHF21A, AC005795.1, IBA57, NPAP1P2, RDH12, LRRC36, SCO2, ARRB1, ZFHX4, APOBR, RP11-366M4.17, RP11-198M15.1, RP11-348H3.2, EMC10, GTF2IP3, CA5BP1, DNASE1L2, AP000580.1,
PROX1, FRG1FP, IGHV3OR16-13, CTB-187L3.1, SCNM1, LONRF2P2, RP11-341D18.5, IL17RD, RADIL, NUDT19P5, ZNF209P, TTC1, SGCZ, RP5-875O13.7, AC027612.4, ZNF266, DPH3P1, RP11-259G18.1, RABEP2, TM4SF20, RP1-140K8.2, TECPR1, CEACAM3, NKRF, ARAF,
RP13-383K5.4, RPS2P35, MVB12B, RHOJ, STOML1, SRPRB, BCL2L14, ZNF852, AC145141.1, ELOCP33, SREBF1, SLC25A14, METTL15, RP11-557J10.3, DSCAML1, TRIM61, ORMDL2, C9orf40, ABC13-47488600E17.1, RP11-1029F8.1, AC105402.3, AC009299.5, AC013429.5, RP11-15B17.2, ZNF692,
MTND1P15, MRPL54, GPSM1, SLC39A5, SRPK3, FH, HSPA1B, ZSCAN9, ATP5F1AP2, ZNF674, GFI1, RPL21P112, SRGAP2D, RP11-95P9.1, RP11-111M22.2, ZNRF2P2, RPS3A, HAP1, IL6STP1, TNFRSF17, FGF14, LIAS, RP11-315D16.2, AFG2B, CXCR5,
PSMC3IP, CCT4P2, FTH1P10, CBX4, HNF4A, MAST3, ZNF214, OXSM, NPHS1, SPRYD7, ZNF100, UFSP2, DUSP19, GSTT2, VEGFD, PCDHB18P, SLC5A5, COX18, AC063976.7, RPL5P7, SLC25A1P5, RHPN2, MDGA1, SYNRG, PBX2P1,
VWA5B1, PPP1R8, FBXW12, RP11-331G2.6, AKR7L, ZNF444, SYPL2, DRC8, CIBAR1P1, RPL23AP16, RPRD2, PHGR1, DGAT1, RPL23AP93, RPS2P52, POC1B, THSD7A, RPL34P26, LYRM2, CH17-60O17.7, RUBCN, RP11-615I16.1, SEMA4G, PI4KAP2, SPTSSA
